# complement component 4A deficiency

Organism: Danio rerio
Source: Alliance of Genome Resources disease annotations
Evidence codes: IEA electronic annotation

A complement deficiency that is characterized by recurrent bacterial infections, caused by C4A deficiency.

Associated genes (1):
- c4b (complement C4B (Chido/Rodgers blood group)): implicated via orthology, IEA based on C4A (Hsa)

Identifier: DOID:0060297
Synonyms: C4AD; C4A Deficiency
Parent terms: is a complement deficiency
